# chronological lifespan: decreased (menadione)

Organism: Saccharomyces cerevisiae S288C
Source: Saccharomyces Genome Database phenotype annotations

Genes whose perturbation gives this phenotype (6):
- GIS1 (histone demethylase GIS1): null, classical genetics, reduction in mtROS-induced CLS extension to 47% of that seen in wt indicative of altered adaptive ho PMID:23747251
- MSN2 (stress-responsive transcriptional activator MSN2): null, classical genetics, moderate reduction in mtROS-induced CLS extension indicative of altered adaptive hormesis PMID:23747251
- MSN4 (stress-responsive transcriptional activator MSN4): null, classical genetics, moderate reduction in mtROS-induced CLS extension indicative of altered adaptive hormesis PMID:23747251
- RPH1 (Rph1p): null, classical genetics, complete abrogation of mtROS-induced CLS extension indicative of altered adaptive hormesis PMID:23747251
- SOD2 (superoxide dismutase SOD2): overexpression, classical genetics, reduction in mtROS-induced CLS extension indicative of altered adaptive hormesis PMID:23747251
- TEL1 (DNA-binding protein kinase TEL1): null, classical genetics, complete abrogation of mtROS-induced CLS extension indicative of altered adaptive hormesis PMID:23747251

Parent terms: is a chronological lifespan: decreased
